transporter activity
Candida albicans SC5314, Gene Ontology annotations

Enables the directed movement of substances (such as macromolecules, small molecules, ions) into, out of or within a cell, accross or in between cells.

Identifier: GO:0005215
Parent terms: is a molecular_function
Child terms with annotated genes: transmembrane transporter activity (401); lipid transfer activity (13); intramembrane lipid carrier activity (13); protein transporter activity (12)
Aspect: molecular function
Further genes annotated only to more specific terms: 418
Evidence codes: IEA electronic annotation

Genes annotated directly: enables, IEA (8):
PMC1, NEO1, ENA21, ENA2, CAALFM_CR01630CA, CAALFM_C202490CA, DNF3, DRS2
